Organism: Rattus norvegicus
Source: Rat Genome Database, Mammalian Phenotype annotations

Genes whose perturbation gives this phenotype (2):
- Tp53 (tumor protein p53): PMID:28834365
- Wwox (WW domain-containing oxidoreductase): PMID:18676360

Phenotype: increased male germ cell apoptosis
increase in the number of male germ cells undergoing programmed cell death
Identifier: MP:0014052
Synonyms: elevated male germ cell apoptosis
Parent terms: is a increased apoptosis; is a abnormal male germ cell apoptosis
